Organism: Homo sapiens
Source: miEAA, miRWalk GO mature

microRNAs (226):
hsa-let-7a-5p, hsa-let-7b-5p, hsa-let-7c-5p, hsa-let-7d, hsa-let-7d-5p, hsa-let-7e, hsa-let-7e-5p, hsa-let-7f-5p, hsa-let-7g, hsa-let-7g-5p, hsa-let-7i, hsa-let-7i-5p, hsa-miR-1-3p, hsa-miR-100-5p, hsa-miR-101-3p, hsa-miR-103a-3p, hsa-miR-106a-5p, hsa-miR-106b-3p, hsa-miR-106b-5p, hsa-miR-107, hsa-miR-10a-5p, hsa-miR-10b-5p, hsa-miR-122-5p, hsa-miR-1226-3p, hsa-miR-1229-3p,
hsa-miR-124-3p, hsa-miR-125a-5p, hsa-miR-125b-5p, hsa-miR-1260b, hsa-miR-128-3p, hsa-miR-129-5p, hsa-miR-1296-5p, hsa-miR-1301-3p, hsa-miR-1303, hsa-miR-1304-5p, hsa-miR-130b-3p, hsa-miR-130b-5p, hsa-miR-132-3p, hsa-miR-133a-3p, hsa-miR-133b, hsa-miR-135a-5p, hsa-miR-136-5p, hsa-miR-137-3p, hsa-miR-139-3p, hsa-miR-140-3p, hsa-miR-142-3p, hsa-miR-143-3p, hsa-miR-144-3p, hsa-miR-145-5p, hsa-miR-146a-5p,
hsa-miR-146b-5p, hsa-miR-148a-3p, hsa-miR-148b-3p, hsa-miR-149-5p, hsa-miR-150-5p, hsa-miR-153-3p, hsa-miR-155-5p, hsa-miR-15a-5p, hsa-miR-15b-5p, hsa-miR-16-5p, hsa-miR-17-3p, hsa-miR-17-5p, hsa-miR-181a-5p, hsa-miR-181b-5p, hsa-miR-181c-5p, hsa-miR-181d-5p, hsa-miR-182-5p, hsa-miR-183-5p, hsa-miR-185-5p, hsa-miR-186-5p, hsa-miR-18a-3p, hsa-miR-18a-5p, hsa-miR-18b-5p, hsa-miR-1908-5p, hsa-miR-1909-3p,
hsa-miR-1909-5p, hsa-miR-191-3p, hsa-miR-191-5p, hsa-miR-192-5p, hsa-miR-193b-3p, hsa-miR-195-5p, hsa-miR-196a-5p, hsa-miR-196b-5p, hsa-miR-197-3p, hsa-miR-199a-5p, hsa-miR-19a-3p, hsa-miR-19b-1-5p, hsa-miR-19b-3p, hsa-miR-200b-3p, hsa-miR-200c-3p, hsa-miR-204-5p, hsa-miR-205-5p, hsa-miR-206, hsa-miR-20a-3p, hsa-miR-20a-5p, hsa-miR-21-5p, hsa-miR-210-3p, hsa-miR-211-5p, hsa-miR-215-5p, hsa-miR-218-5p,
hsa-miR-22-3p, hsa-miR-221-3p, hsa-miR-222-3p, hsa-miR-223-3p, hsa-miR-23a-3p, hsa-miR-23b-3p, hsa-miR-24-2-5p, hsa-miR-24-3p, hsa-miR-25-3p, hsa-miR-26a-5p, hsa-miR-26b-5p, hsa-miR-27a-3p, hsa-miR-27b-3p, hsa-miR-28-3p, hsa-miR-296-3p, hsa-miR-296-5p, hsa-miR-29a-3p, hsa-miR-29b-3p, hsa-miR-29c-3p, hsa-miR-301a-3p, hsa-miR-301b-3p, hsa-miR-3065-3p, hsa-miR-30a-3p, hsa-miR-30a-5p, hsa-miR-30b-5p,
hsa-miR-30c-1-3p, hsa-miR-30c-2-3p, hsa-miR-30c-5p, hsa-miR-30d-5p, hsa-miR-30e-3p, hsa-miR-30e-5p, hsa-miR-31-3p, hsa-miR-31-5p, hsa-miR-3157-5p, hsa-miR-32-5p, hsa-miR-320a-3p, hsa-miR-320b, hsa-miR-320c, hsa-miR-324-3p, hsa-miR-324-5p, hsa-miR-326, hsa-miR-328-3p, hsa-miR-330-3p, hsa-miR-330-5p, hsa-miR-331-3p, hsa-miR-335-5p, hsa-miR-339-5p, hsa-miR-33a-3p, hsa-miR-33a-5p, hsa-miR-340-3p,
hsa-miR-340-5p, hsa-miR-342-3p, hsa-miR-342-5p, hsa-miR-345-5p, hsa-miR-346, hsa-miR-34a-5p, hsa-miR-34b-3p, hsa-miR-34b-5p, hsa-miR-34c-5p, hsa-miR-361-5p, hsa-miR-362-3p, hsa-miR-365a-3p, hsa-miR-3691-5p, hsa-miR-373-3p, hsa-miR-374b-5p, hsa-miR-375-3p, hsa-miR-378a-3p, hsa-miR-378a-5p, hsa-miR-378c, hsa-miR-3934-5p, hsa-miR-421, hsa-miR-422a, hsa-miR-423-3p, hsa-miR-423-5p, hsa-miR-424-5p,
hsa-miR-425-5p, hsa-miR-429, hsa-miR-449a, hsa-miR-449c-5p, hsa-miR-451a, hsa-miR-455-3p, hsa-miR-484, hsa-miR-486-5p, hsa-miR-488-3p, hsa-miR-488-5p, hsa-miR-490-3p, hsa-miR-500a-3p, hsa-miR-500a-5p, hsa-miR-503-5p, hsa-miR-504-5p, hsa-miR-505-3p, hsa-miR-505-5p, hsa-miR-542-5p, hsa-miR-550a-5p, hsa-miR-562, hsa-miR-590-3p, hsa-miR-605-5p, hsa-miR-615-3p, hsa-miR-625-5p, hsa-miR-630,
hsa-miR-652-3p, hsa-miR-671-3p, hsa-miR-671-5p, hsa-miR-7-5p, hsa-miR-708-5p, hsa-miR-744-5p, hsa-miR-760, hsa-miR-766-3p, hsa-miR-769-3p, hsa-miR-769-5p, hsa-miR-874-3p, hsa-miR-877-3p, hsa-miR-877-5p, hsa-miR-9-5p, hsa-miR-92a-3p, hsa-miR-92b-3p, hsa-miR-93-3p, hsa-miR-93-5p, hsa-miR-935, hsa-miR-940, hsa-miR-941, hsa-miR-96-5p, hsa-miR-98-5p, hsa-miR-99a-5p, hsa-miR-99b-3p,
hsa-miR-99b-5p

microRNA set: GO0005789 endoplasmic reticulum membrane
